Compound: O-DESMETHYL TRAMADOL
Species: Homo sapiens
Database: Probes & Drugs

Targets (6):
- KMT2A (lysine methyltransferase 2A): biochemical pActivity 6.15
- MEN1 (menin 1): biochemical pActivity 6.15
- OPRD1 (opioid receptor delta 1): cellular pActivity 5.54
- OPRK1 (opioid receptor kappa 1): cellular pActivity 6.35
- OPRM1 (opioid receptor mu 1): biochemical pActivity 7.33; cellular pActivity 7.4
- SLC6A4 (solute carrier family 6 member 4): biochemical pActivity 5.34
